microRNA set: NRG2
Species: Homo sapiens
Database: miEAA, miRTarBase mature

microRNAs (17):
hsa-miR-136-5p, hsa-miR-2861, hsa-miR-377-3p, hsa-miR-4297, hsa-miR-4654, hsa-miR-4724-5p, hsa-miR-4769-5p, hsa-miR-5001-3p, hsa-miR-5089-5p, hsa-miR-515-5p, hsa-miR-519e-5p, hsa-miR-5581-5p, hsa-miR-6516-3p, hsa-miR-7851-3p, hsa-miR-8485, hsa-miR-939-3p, hsa-miR-96-3p
